Organism: Homo sapiens
Source: miEAA, miRTarBase mature

microRNAs (43):
- hsa-miR-106b-5p
- hsa-miR-1206
- hsa-miR-1266-3p
- hsa-miR-1277-5p
- hsa-miR-132-3p
- hsa-miR-3149
- hsa-miR-4502
- hsa-miR-5000-5p
- hsa-miR-548a-5p
- hsa-miR-548ab
- hsa-miR-548ad-5p
- hsa-miR-548ae-5p
- hsa-miR-548ak
- hsa-miR-548am-5p
- hsa-miR-548ao-5p
- hsa-miR-548ap-5p
- hsa-miR-548aq-5p
- hsa-miR-548ar-5p
- hsa-miR-548as-5p
- hsa-miR-548au-5p
- hsa-miR-548av-5p
- hsa-miR-548ax
- hsa-miR-548ay-5p
- hsa-miR-548b-5p
- hsa-miR-548bb-5p
- hsa-miR-548c-5p
- hsa-miR-548d-5p
- hsa-miR-548h-5p
- hsa-miR-548i
- hsa-miR-548j-5p
- hsa-miR-548k
- hsa-miR-548o-5p
- hsa-miR-548w
- hsa-miR-548y
- hsa-miR-5585-5p
- hsa-miR-559
- hsa-miR-568
- hsa-miR-5692a
- hsa-miR-6516-3p
- hsa-miR-7849-3p
- hsa-miR-8054
- hsa-miR-8068
- hsa-miR-944

microRNA set: ARL13B
